Organism: Mus musculus
Source: CellMarker 2.0
Tissue: Blood
Condition: Chronic Myeloid Leukemia

Marker genes (2):
- Kit (Kit proto-oncogene receptor tyrosine kinase): experiment (PMID 27581138)
- Ly6a (lymphocyte antigen 6 family member A): reported as Sca-1; experiment (PMID 27581138)

Cell type: Cancer stem cell, Blood, Chronic Myeloid Leukemia
Papers: Cell Cycle Analysis of CML Stem Cells Using Hoechst 33342 and Propidium Iodide. Methods in molecular biology (Clifton, N.J.) 2016 (PMID 27581138)
